Disease: primary hyperoxaluria type 2
Species: Mus musculus
Database: Rat Genome Database disease ontology annotations
Description: A primary hyperoxaluria characterized by elevated urinary excretion of oxalate and L-glycerate, recurrent nephrolithiasis and nephrocalcinosis, and end-stage renal disease that has material basis in homozygous or compound heterozygous mutation in the GRHPR gene on chromosome 9p13.2.
Identifier: DOID:0111671
Synonyms: D-glycerate dehydrogenase deficiency; glyceric aciduria; glyoxylate reductase-hydroxypyruvate reductase deficiency; HP2; L-glyceric aciduria; oxalosis 2
Parent terms: is a primary hyperoxaluria
Evidence codes: IAGP association of genotype and phenotype; ISO sequence orthology

Genes annotated directly (1):
- Grhpr (glyoxylate reductase/hydroxypyruvate reductase): IAGP from MouseDO; ISO from CTD; ISO from OMIM; 1 more
